# HBA2

Organism: Homo sapiens
Source: Harmonizome dataset Pathway Commons Protein-Protein Interactions
Set type: interacting protein
Association: protein-protein associations from low-throughput or high-throughput protein-protein interaction data
Measurement: association by data aggregation

hemoglobin, alpha 2. The human alpha globin gene cluster located on chromosome 16 spans about 30 kb and includes seven loci: 5'- zeta - pseudozeta - mu - pseudoalpha-1 - alpha-2 - alpha-1 - theta - 3'. The alpha-2 (HBA2) and alpha-1 (HBA1) coding sequences are identical. These genes differ slightly over the 5' untranslated regions and the introns, but they differ significantly over the 3' untranslated regions. Two alpha chains plus two beta chains constitute HbA, which in normal adult life comprises about 97% of the total hemoglobin; alpha chains combine with delta chains to constitute HbA-2, which with HbF (fetal hemoglobin) makes up the remaining 3% of adult hemoglobin. Alpha thalassemias result from deletions of each of the alpha genes as well as deletions of both HBA2 and HBA1; some nondeletion alpha thalassemias have also been reported. [provided by RefSeq, Jul 2008] (NCBI Entrez Gene Database, 3040)

Genes (1009):
DHX16, NAPA, IQCB1, LSM3, RBM14, MYH10, UCHL5, APOE, DDX42, AGO3, RPL30, DIAPH1, PRMT1, SHMT2, RPS11, VCAM1, SLC2A1, KRT6A, CSNK2B, SKP1, HADHB, RPL13A, SRM, XRCC5, TUBB6,
NUDT3, PDIA4, USP7, ATP5F1B, RAC1, ARF4, CLCA2, RPL28, CEP250, CCT6A, NAA15, RESF1, CRKL, GEMIN4, ATF2, RPS7, SDCBP, EXOC1, MAMDC2, TARDBP, TRAP1, CTSH, IGDCC4, GLRX3, EIF5A,
ACTR3, TXN, CKMT1A, THRAP3, MCM4, RPS5, MEMO1, TIMM9, ERO1A, RBMX, FSCN1, PPP1CA, CABLES1, LARS1, C1QA, HNRNPDL, ALB, CORO1C, LRPPRC, CNOT1, PFKL, ENO3, CTR9, SLC9A8, CDIPT,
PRDX5, FN1, CCT4, RPL3, WDR36, GPC4, TNRC6B, SLIRP, ELAVL1, HNRNPU, UBE2K, PGAM5, PFDN2, GNB2, SERTAD3, CS, LTN1, SH3BP5, CPSF7, YBX1, TPI1, RAP1B, PSMA4, MARS1, RPS6,
MRPL19, RPN1, MATR3, PNP, SAA4, STAT5B, UBAP2L, HNRNPM, PDCD6, TTR, DCD, GARIN5B, LYPLA2, SDHB, UBE3A, PEBP1, YARS1, C1QBP, CSNK2A1, MACROH2A1, CNBP, SAFB2, PSMD9, PPT1, CD2AP,
SNRNP70, TFRC, RPL4, CP, PPP1CC, GFAP, KRT1, CRYAB, PSMD2, YWHAZ, MYO18A, IPO7, LMNA, HBE1, HSD17B10, PSMB5, USP11, MYO1C, NQO2, FERMT3, HK2, NONO, PSMC5, ERLIN1, PPIH,
EBNA1BP2, RPS26, TPM1, PTEN, G3BP1, THBS1, HLA-B, COLGALT1, UBA52, PAICS, SERPINH1, RAP2B, PDPK1, CHCHD3, ATP6V1G2, SLC25A4, SNRPF, HNRNPL, HSPA5, PEA15, H1-3, HADHA, CCT7, HNRNPD, RAC2,
EXOC4, SLC48A1, XPO1, GAPDH, PRSS1, SERPIND1, RPL19, SETX, KPNA2, GLUD2, ERP29, NASP, TUBA1A, RBM3, SVOPL, LONP1, GRB10, CALB1, DDX3X, CALM1, CYC1, TOMM34, PHF5A, RPS13, UQCRC2,
ALYREF, APOC2, IGLL1, TARS1, PTPN11, MRPL17, PDCD6IP, ITCH, DDX17, RPS3, MYL12A, MAPRE1, LDHA, RPS24, SMARCA5, EIF3M, DNMT1, ITGB1, H2BC15, SKIC8, YWHAG, GRB2, NQO1, SPATA31A7, PTBP1,
RPS28, CSNK1A1, RANBP1, QDPR, NUP210, RPL7A, FBL, FLG2, CAPN1, RAB2B, MARCKS, WWP2, GUK1, ELN, PCBP2, GNAI1, KRT7, PAN2, SH3BGRL2, CCT3, ZYX, RPL15, RNH1, ACADVL, RPS2,
HBZ, U2AF2, SPINK7, PAFAH1B3, DHX30, HIP1, GSN, DHX15, GSTK1, RTRAF, CLIC1, PSMA2, XPO5, IST1, ATXN2L, HSPA9, MRPS22, MYLK3, ITIH1, AFDN, HEATR1, CBX3, TOP1, CDH12, TFAM,
S100A2, UQCRC1, NACA, ANXA5, MBNL1, TUBB, CHMP2A, TRIM21, ACTN4, SMPDL3A, RPL27A, ST13, RAN, KRT13, ANKHD1, SARS1, DECR1, S100A8, TUBA1B, ATP5PO, SERBP1, RPLP0, PFKP, PIK3R2, RPL10,
H3-4, AGA, HNRNPH1, PPID, AOAH, DYNC1H1, FAM151B, ADAMTSL4, SPP1, NTPCR, PDE4B, STOM, DHX57, PSMA7, MAG, PRPF8, TCEAL1, ATP1A1, PF4V1, DDX6, LDB3, AP1M1, SET, ERC2, PCM1,
PARP1, RPL7, MAPK1, QKI, TSLIG3A, SQOR, IGLC1, TSC1, DMD, HSPA1B, CST3, ABCE1, ITGA5, GOLGA7, ATP6AP1, ACTN1, CAPNS1, SND1, TYMS, SNX3, TUBB3, FLNA, ECH1, PRPF19, SCAF1,
KPNB1, NAP1L1, IGF2BP1, PFN1, SNRPD1, PSMB1, AP2S1, HSP90AA1, C4A, IMMT, CSE1L, BOLA2, UBL5, ESYT1, TPR, FYCO1, HSP90B1, LTBP4, GTF2B, MRPL12, TLN2, ROBO3, VDAC1, RPL23, ETF1,
DSG1, SFN, SMAD6, LAT, UTP18, HSP90AB1, DARS1, ARPC3, NME2P1, HMGA1, GRPEL1, FAR1, NUCLEOLIN, ALDOA, TTLL12, TUBA4B, CDK1, SRP9, CD44, EIF4E, JARID2, MOCOS, SLC6A9, APOA1, ESD,
PAPPA, MCM7, DRC4, PABPC4, DDOST, EIF3C, PDHA1, LPCAT2, VPS35, PEG3, VDAC3, SYK, BPNT1, DES, TGM4, KRT18, IGF2R, MRPS23, HNRNPH3, RPL21, FAM169A, ANP32A, TRIM11, PLA2G4F, RBM4,
HSPA8, PSME3, H2BC21, CIRBP, ERVK-10, CFL1, SNRPD3, LYPLA1, PI4KA, KRT10, ARCN1, RCC2, GALK1, SLC25A3, RPS12, RPS27, ATAD3A, CHMP4B, H1-2, VASP, RPL22, KRT19, FGFR1, NSUN2, NUP214,
EIF4H, PDCD10, HNRNPA2B1, RPS27L, RPLP2, YBEY, FUBP3, CANX, RPL5, MIF, RPS25, EEF2, TMED2, BCLAF1, PSMB7, TUBB2A, INPPL1, LDHAL6A, POLDIP2, DGKG, HRNR, STON2, NPM1, RPS18, VARS1,
EGFR, ANKRD17, EIF3D, TWF2, OXCT1, CTNNB1, TOP2A, CTNND1, RCN2, FAF1, EIF3K, PRSS3P2, COASY, RPL6, ALDH18A1, RAB14, RPL8, FLNB, HNRNPA3, TMPO, RPL23A, AGO1, RPS15A, ARMC2, RPS20,
CYB5R3, RPS23, ARF5, PPP1CB, RYR2, FNTA, ATP2A3, PCP4L1, RTKN2, APOC1, RANBP3, MRPL16, SFXN1, FUS, EPS15L1, RHOC, EIF2S1, HP1BP3, WWP1, TSR1, PPIF, RPL35, RPS16, PRKDC, CKM,
TXNDC5, TXNDC2, EDC4, AHCY, UBR4, ATP2A2, AHNAK, PPBP, TPM3, NAA38, MRPL43, NOP56, RPL32, PDZRN4, KRT5, LMNB1, DAZAP1, ANXA2, UBR5, SPEF2, AKR7A2, DDA1, ITGA2, SMARCA4, RPL18A,
ITSN2, LDHB, ARNT, SF3B3, DDX39B, ZRANB2, ADRA1B, TIAL1, MRPS35, PCMT1, EIF4EBP3, RPS4X, FBXO2, WDR5, RPA1, YES1, RPL14, DNM2, UBB, PSMD13, STXBP1, PCED1B, CPLX1, HNRNPA1, DDX18,
HNRNPC, CTSD, GCN1, NLRP1, IGHG1, DTD1, VAMP2, PTGES3, KRT8, SMCHD1, ITGB4, TUBA4A, RTN4, QARS, SKIC3, APOA2, SLC3A2, SLC5A3, FGA, PGGT1B, KIAA0232, RAB7A, HSPB1, HNRNPK, CEP290,
PKM, SDHA, C1QC, ATP5ME, PSMC6, RPL11, SGO2, ANXA1, S100A7, EIF4G2, PSMA3, CKB, CTTN, H4C6, SFPQ, TRAPPC11, XPOT, PALB2, RPSA, EIF3E, CCT2, GNAI3, MDN1, RPL29, PABPC1,
CLU, EEF1B2, ZNF292, PNMA2, SPATA24, NDUFA2, ACTR2, RPL38, DCAF1, AP4E1, SLC1A5, ACO2, HNRNPR, EIF3L, ARF1, NUP93, TTN, EFTUD2, ANGPT2, ACAT1, HPX, NUP188, IGF2BP2, SPAST, YTHDF2,
DERL1, FLOT1, NDUFS3, CAPZB, DNAJC7, TIAM1, PGD, CAP1, SRP14, KIDINS220, MYH9, CAD, USP34, APOC3, KDM1A, PTPN5, YWHAE, GP1BB, RTCB, ERH, PSMA6, HNRNPF, PRSS3, TBC1D15, AP2M1,
TUBA1C, F2, UBE3B, RAB1A, SETDB2, GSTP1, SUPT4H1, PSMD11, UBE2M, MDH2, AP2A1, HIP1R, CHD4, IQGAP3, RAB35, UCK2, PIN1, TAGLN2, ANP32B, CCAR1, COPA, ITGA4, RPL18, RAB2A, SLC25A13,
H2BC13, PPP2R1A, HK1, RPL10A, RRBP1, MTREX, LRRC59, HSPA6, RPL31, PLEC, PHC3, RPL26, IPO5, TMED10, RRP1B, ARL2, PSMD3, YBX3, CMAS, HSPE1, IGKC, CAPZA1, SRSF1, PGAM1, PRDX2,
SF1, PYCR1, CCT8, VDAC2, PES1, BCAP31, HBG2, DPYSL2, SACS, GDI1, FASN, AHSP, LGALS1, PCBP1, ICAM4, SEC24C, RPS21, NDUFS1, TMED9, RAB3C, EIF3I, MRTO4, RPS9, ACSM3, RAB11A,
CHCHD2, KHSRP, LOX, NEFM, QTRT2, MIA2, TMX1, VAMP8, GNB1L, MRPS28, H1-10, RPL24, PRPF3, NLRC4, DDX21, VCP, EPS15, FLNC, CEP44, S100A11, TMED7, EPN1, DLD, SSRP1, PSMB6,
POLR2C, KRT16, ATP5F1A, DCC, RUVBL2, UBE2O, EMD, SMN2, SCAP, UBE2NL, ILF2, EIF3A, NPHS1, PHB1, ABCA6, CROT, BBC3, HSPD1, SMURF2, ASPH, DAP3, CYCS, SEC16A, RSL1D1, VCL,
HMGB2, PSMA5, BUB3, F7, CNMD, RPL12, PPIL1, AHSG, CSNK2A2, TPM4, SCRIB, PCP4, SEC31A, PRDX6, PRMT5, CALU, DNAJA1, CFD, TUFM, NUDT21, SRSF9, NOS3, PTPN1, GEMIN2, MCM2,
BYSL, ANXA3, SLC25A12, GART, MSR1, TUBB4B, GTF3C3, MACROD1, KRT14, APRT, GANAB, DICER1, ANKAR, LARP1, SLA2, AMPD3, EEF1A2, EIF4G1, SGPL1, GTF2I, MYL4, RPL27, USP9X, CRISPLD2, PRDX3,
RPL13, DDX5, AK2, TMED1, RFC4, RACK1, PICALM, RPL36, IARS1, EIF3H, GSTM1, AARS1, PSMD12, RAB10, PPIB, KRT2, POLR2H, STMN1, TNS3, PDIA3, DNM1, EIF3CL, PGK1, RARS1, CPM,
DYNLL1, ACP1, CAPRIN1, PHGDH, TTC9C, PPP3R1, FKBP4, TCERG1, TCP1, EIF3F, MAP4, PSMA1, SNRNP200, PSMB3, ACTC1, HBB, VAPA, SART3, PMVK, VTA1, KRT6B, APMAP, VIM, RAVER1, SLC25A5,
GMPS, MYL6, OAT, PAFAH1B1, RANBP2, MAP1B, OR3A2, MDH1, FUBP1, OBSL1, SACK1C, PTPN23, S100A10, XRCC6, PUM1, DRG1, CBL, GRAP2, NUP155, FARSB, TUBB8, SPTBN1, PSMB2, PCNA, CALCOCO2,
SEPTIN7, AIMP2, SLC4A1, CAB39, EIF4A3, CAMTA1, CCT5, KRT9, CLTC, DNTT, CLTA, MTHFD1, GLS, PRRC2C, PPA1, ATP5F1C, BSG, SYNCRIP, RPL17, PRDX1, SRI, MCM5, RPS14, CFH, DBN1,
RPS19, GDI2, P4HB, RPS8, KLK3, TICAM2, DSP, STIP1, CNTNAP2, ACTB, UPF1, CALR, SYN2, PHB2, HSPH1, YWHAB, MYBBP1A, CFB, H2AJ, DDX1, TNPO1, NCOA3, FH, MACF1, RCC1,
UBE2V1, HNRNPA0, CACYBP, OR8D2, SAR1B, EEF1A1, EPRS1, H1-4, ITGA11, SNRPD2, PCDH1, HIRIP3, HNRNPAB, NUDC, BLVRB, APOA4, HBG1, SRSF6, TACSTD2, EEF1D, SORBS3, PPIA, DAXX, RPS3A, EWSR1,
CHKB, BASP1, UCHL1, SCN5A, ENO1, MYDGF, KIF2C, DDAH1, RFX7

Link: http://www.ncbi.nlm.nih.gov/gene/3040
